GO term: protein import into mitochondrial intermembrane space
Species: Danio rerio
Database: Gene Ontology annotations
Description: The import of proteins from the cytosol across the outer mitochondrial membrane into the intermembrane space.
Identifier: GO:0045041
Synonyms: mitochondrial intermembrane space protein import; protein import into mitochondrial IMS; protein transport into mitochondrial IMS; protein transport into mitochondrial intermembrane space
Parent terms: is a mitochondrial protein import pathway
Child terms with annotated genes: protein import into the intermembrane space via the disulfide relay system (2)
Aspect: biological process
Evidence codes: IBA biological aspect of ancestor; IEA electronic annotation

Genes annotated directly (1):
- chchd4a (coiled-coil-helix-coiled-coil-helix domain containing 4a): involved in, IEA; IBA

Further genes annotated to more specific terms (1):
- aifm1 (apoptosis inducing factor mitochondria associated 1)
